T cells, Placentas
Mus musculus, singleCellBase

Papers: Single nuclei RNA-seq of Mouse placental labyrinth development
Tissue: Placentas

Markers, PMID 33141023 (3):
Cd84, Slamf1, Gzmc
